# otic epithelium

Organism: Danio rerio
Source: FishEnrichr library Phenotype GeneRIF Predicted zscore
Set type: genes predicted for the term from their co-expression with genes already linked to it

Genes (82):
cetn4, nipblb, dkc1, mych, snai1a, tbx16, prdm5, vrtn, sdc2, esco2, fzd7b, ahi1, disp1, ruvbl2, ift56, ttll3, snu13b, pdgfra, and1, fzd9b, fbl, her7, slc2a10, adgra2, ryk,
cep72, aspm, fbln1, cftr, ephb4b, col1a1a, dvl2, wnt5b, kif17, ehd1b, sfrp1a, pkd2, cdc14aa, oc90, id1, mustn1a, tbx20, ccdc80, cdkl1, daw1, dnaaf4, ctsk, amotl2a, mmp14a, mmp11a,
sox3, gsdf, bmp4, hmcn2, and2, vox, eve1, foxj1a, odad3, gata5, aldh1a2, piwil1, hspb1, sox5, wls, ccnd1, dmrt1, gpc4, itga8, nusap1, vap, pgr, snw1, etv4, apela,
sycp1, cfap53, cdon, ttk, elavl2, asb11, hes1
